Organism: Homo sapiens
Source: Harmonizome dataset DisGeNET Gene-Disease Associations
Set type: disease
Association: gene-disease associations curated from genetic association studies
Measurement: genetic association by data aggregation from genome-wide association and other genetic association studies

Genes (143):
ABCB1, ABCC1, ACTB, ACVRL1, AHSA1, AIMP2, AKT1, AMPD2, AR, AREG, BTC, CASP8, CASQ2, CCL2, CCN2, CD163, CD274, CD6, CD74, CDK2AP2, CDK4, CDKN2A, CITED2, COIL, COL1A1,
CREB3L2, CRK, CSF1, CTLA4, CTNNB1, CXADR, DDIT3, DES, DKK1, EGF, EGFR, EPAS1, EREG, EWSR1, EZR, FBXO32, FDPS, FES, FGFR3, FOSL1, FOXC2, FOXP1, FRS2, FUS, GKN2,
GRAP2, HBEGF, HCCS, HEATR3, HIF1A, HLA-A, HMBS, HRAS, HSPB1, HSPB2, HSPB3, IDH1, IDH2, IGF1R, IGF2, IL1A, IL1B, IL1R1, KEAP1, KRAS, LAMTOR2, LMNA, LYZ, MACROD2, MAGEA3,
MAP2K1, MAP3K5, MAPK1, MAPK14, MCM2, MDM2, MET, MFHAS1, MIB1, MITF, MKI67, MLH1, MME, MSH2, MTOR, MYOCD, NANS, NCOR1, NOS1, NOS2, NRAS, NTSR1, NUTM1, PDCD1, PDGFB,
PDGFRA, PIK3CA, PIK3CB, PIK3CD, PIK3CG, PLAU, POLDIP2, POU5F1, PPARGC1A, PRDM10, PRKCD, PRM3, PRUNE1, PTCH1, PTEN, PTGS2, RASSF1, RB1, RECQL4, RNF19A, RPP14, S100A9, SERPINA3, SERPINE1, SF3B6,
SLMAP, SLPI, SRC, STAT1, STAT3, SUB1, TBC1D9, TNF, TNFRSF6B, TP53, TRIM63, TSPAN31, UBASH3A, WDR48, WRN, WT1, WWTR1, YAP1

Gene set: Malignant Fibrous Histiocytoma
Undifferentiated pleomorphic sarcoma (UPS) is an aggressive sarcoma of soft tissues or bone that can arise from any part of the body, clinically presenting as swelling, mass, pain, pathological fracture and occasional systemic features and is characterized by high local recurrence and significant metastasis. (Orphanet Rare Disease Ontology, Orphanet_2023)
Link: https://www.disgenet.org/browser/0/1/0/C0334463
